# Loracarbef

Organism: Homo sapiens
Source: Probes & Drugs

Targets (10):
- AMPC: inhibitor; covalent
- DACA: inhibitor; drug target
- DACB: inhibitor; drug target
- DACC: inhibitor; drug target
- FTSI: inhibitor; drug target
- MRCA: inhibitor; drug target
- MRCB: inhibitor; drug target
- MRDA: inhibitor; drug target
- PBP3: inhibitor
- PBPA: inhibitor
